Organism: Homo sapiens
Source: Enrichr library CellMarker 2024
Set type: marker genes of a cell type
Resource: http://bio-bigdata.hrbmu.edu.cn/CellMarker/

Genes (9):
CXCL2, CXCL3, EREG, FBP1, IL1B, MARCO, OLR1, S100A8, TIMP1

Gene set: Monocyte Decidua Human
